Phenotype: protein/peptide modification: increased (phleomycin D1)
Species: Saccharomyces cerevisiae S288C
Database: Saccharomyces Genome Database phenotype annotations
Parent terms: is a protein/peptide modification: increased

Genes whose perturbation gives this phenotype (2):
- FMP45 (Fmp45p): null, classical genetics, increased hyperphosphorylation of Rad53p following exposure to zeocin (phleomycin D1) compared to wt PMID:41386832
- YEH2 (sterol esterase): null, classical genetics, the null mutant, impaired in the esterification of sterols, is unable to dephosphorylate Rad53p in c PMID:37303233
